GO0030518 intracellular steroid hormone receptor signaling pathway
Homo sapiens, miEAA, miRWalk GO mature

microRNAs (42):
- hsa-miR-92a-3p
- hsa-miR-766-3p
- hsa-miR-9-5p
- hsa-miR-103a-3p
- hsa-miR-196a-5p
- hsa-miR-320a-3p
- hsa-miR-151a-3p
- hsa-miR-615-3p
- hsa-miR-197-3p
- hsa-miR-100-5p
- hsa-miR-324-3p
- hsa-miR-125b-5p
- hsa-miR-877-5p
- hsa-miR-208a-3p
- hsa-miR-98-5p
- hsa-miR-96-5p
- hsa-miR-454-3p
- hsa-miR-205-5p
- hsa-miR-425-5p
- hsa-miR-24-3p
- hsa-miR-30c-5p
- hsa-miR-185-5p
- hsa-miR-10a-5p
- hsa-miR-186-5p
- hsa-miR-1303
- hsa-miR-18a-3p
- hsa-miR-326
- hsa-miR-346
- hsa-miR-335-5p
- hsa-miR-26b-5p
- hsa-miR-877-3p
- hsa-miR-21-5p
- hsa-miR-99a-5p
- hsa-miR-16-5p
- hsa-miR-181b-5p
- hsa-miR-17-5p
- hsa-let-7e-5p
- hsa-miR-23b-3p
- hsa-let-7b-5p
- hsa-miR-532-3p
- hsa-miR-31-5p
- hsa-miR-125a-5p
